Organism: Saccharomyces cerevisiae S288C
Source: Alliance of Genome Resources disease annotations
Evidence codes: IEA electronic annotation; IMP mutant phenotype; ISS sequence or structural similarity

Associated genes (6):
- CMK1 (calmodulin-dependent protein kinase CMK1): implicated via orthology, IEA based on PSKH1 (Hsa)
- CMK2 (calmodulin-dependent protein kinase CMK2): implicated via orthology, IEA based on PSKH1 (Hsa)
- DNF2 (aminophospholipid-translocating P4-type ATPase DNF2): implicated, IMP PMID:23060447; ISS based on ATP8B1 (Hsa) PMID:23060447
- MYO2 (myosin 2): implicated via orthology, IEA based on MYO5B (Hsa)
- MYO4 (myosin 4): implicated via orthology, IEA based on MYO5B (Hsa)
- VPS33 (tethering complex ATP-binding subunit VPS33): implicated via orthology, IEA based on VPS33B (Hsa)

Further genes annotated to more specific terms (2):
- DNF1 (aminophospholipid-translocating P4-type ATPase DNF1)
- STE6 (ATP-binding cassette a-factor transporter STE6)

Disease: progressive familial intrahepatic cholestasis
An intrahepatic cholestasis characterized by early onset of chronic unremitting cholestasis of hepatocellular origin that progresses to hepatic fibrosis, cirrhosis, and end-stage liver disease before adulthood.
Identifier: DOID:0070221
Synonyms: PFIC
Parent terms: is a intrahepatic cholestasis; is a genetic disease
Child terms with annotated genes: progressive familial intrahepatic cholestasis 2 (1); progressive familial intrahepatic cholestasis 3 (1); progressive familial intrahepatic cholestasis 1 (1)
